Gene list: PMC3241972__F1
Species: Homo sapiens
Database: Harmonizome dataset PFOCR Pathway Figure Associations 2023
Description: TOR in the immune system (Pathway Figure Optical Character Recognition, )
Study: PMC3241972
Link: https://pfocr.wikipathways.org/figures/PMC3241972__F1.html
Set type: pathway

Genes (8):
- MLST8 (MTOR associated protein MLST8)
- EIF4E (eukaryotic translation initiation factor 4E)
- RHEB (Ras homolog, mTORC1 binding)
- DEPTOR (DEP domain containing MTOR interacting protein)
- TSC2 (TSC complex subunit 2)
- RICTOR (RPTOR independent companion of MTOR complex 2)
- TSC1 (TSC complex subunit 1)
- MTOR (mechanistic target of rapamycin kinase)
